Organism: Rattus norvegicus
Source: Rat Genome Database disease ontology annotations
Evidence codes: ISO sequence orthology

Genes annotated directly (2):
- Six6 (SIX homeobox 6): ISO from CTD
- Sox2 (SRY-box transcription factor 2): ISO from CTD; ISO from OMIM

Disease: syndromic microphthalmia 3
A syndromic microphthalmia characterized by clinical anophthalmia or microphthalmia, with various extraocular symptoms that has material basis in heterozygous mutation in the SOX2 gene on chromosome 3q26.33.
Identifier: DOID:0111801
Synonyms: AEG syndrome; anophthalmia/microphthalmia-esophageal atresia syndrome; anophthalmia, cinical, with associated anomalies; anophthalmia clinical with associated anomalies; anophthalmia-esophageal-genital syndrome; anophthalmia microphthalmia esophageal atresia
Parent terms: is a autosomal dominant disease; is a syndromic microphthalmia; is a esophageal atresia; is a Nervous System Malformations
